Organism: Homo sapiens
Source: Human Reference Atlas ASCT+B tables
Organ: lung

Gene markers (10):
- SPDEF (SAM pointed domain containing ETS transcription factor)
- MUC5B (mucin 5B, oligomeric mucus/gel-forming)
- CDH1 (cadherin 1)
- TFF2 (trefoil factor 2)
- ELF3 (E74 like ETS transcription factor 3)
- FXYD3 (FXYD domain containing ion transport regulator 3)
- AGR2 (anterior gradient 2, protein disulphide isomerase family member)
- TSPAN1 (tetraspanin 1)
- MUC5AC (mucin 5AC, oligomeric mucus/gel-forming)
- EPCAM (epithelial cell adhesion molecule)

Protein markers (4):
SLC4A11 PCDH7 AGR2 MUC5AC

Cell type: tracheobronchial goblet cell, lung
Located in: segmental bronchial epithelium; subsegmental bronchial epithelium
